negative regulation of neuronal action potential
Macaca mulatta, Gene Ontology annotations

Any process that stops, prevents or reduces the frequency, rate or extent of neuronal action potential.

Identifier: GO:1904456
Synonyms: down regulation of neuronal action potential; down-regulation of neuronal action potential; downregulation of neuronal action potential
Parent terms: is a negative regulation of action potential; is a negative regulation of transmission of nerve impulse; is a regulation of neuronal action potential
Regulates: negatively regulates neuronal action potential
Aspect: biological process
Evidence codes: IEA electronic annotation

Genes annotated directly (1):
- NPY2R (neuropeptide Y receptor Y2): involved in, IEA
